Pathway: PKA activation
Species: Rattus norvegicus
Database: Reactome, Enrichment Map gene sets
Identifier: 10184267
Note: members projected from human orthologs

Genes (16):
- Adcy1 (adenylate cyclase 1)
- Adcy2 (adenylate cyclase 2)
- Adcy3 (adenylate cyclase 3)
- Adcy4 (adenylate cyclase 4)
- Adcy5 (adenylate cyclase 5)
- Adcy6 (adenylate cyclase 6)
- Adcy7 (adenylate cyclase 7)
- Adcy8 (adenylate cyclase 8)
- Adcy9 (adenylate cyclase 9)
- Calm3 (calmodulin 3)
- Prkaca (protein kinase cAMP-activated catalytic subunit alpha)
- Prkacb (protein kinase cAMP-activated catalytic subunit beta)
- Prkar1a (protein kinase cAMP-dependent type I regulatory subunit alpha)
- Prkar1b (protein kinase cAMP-dependent type I regulatory subunit beta)
- Prkar2a (protein kinase cAMP-dependent type II regulatory subunit alpha)
- Prkar2b (protein kinase cAMP-dependent type II regulatory subunit beta)
